Organism: Xenopus laevis
Source: Gene Ontology annotations
Aspect: biological process
Evidence codes: IEA electronic annotation; ISS sequence or structural similarity

Genes annotated directly (3):
- pik3r4.L (phosphoinositide-3-kinase regulatory subunit 4 L homeolog): acts upstream of or within, IEA
- pik3r4.S (phosphoinositide-3-kinase regulatory subunit 4 S homeolog): acts upstream of or within, IEA
- chmp7.L (charged multivesicular body protein 7 L homeolog): acts upstream of or within, ISS

Further genes annotated to more specific terms (2):
vta1.L vta1.S

GO term: late endosome to vacuole transport
The directed movement of substances from late endosomes to the vacuole. In yeast, after transport to the prevacuolar compartment, endocytic content is delivered to the late endosome and on to the vacuole. This pathway is analogous to endosome to lysosome transport.
Identifier: GO:0045324
Parent terms: is a vacuolar transport; is a vesicle-mediated transport
Child terms with annotated genes: late endosome to vacuole transport via multivesicular body sorting pathway (2)
